# GOBP_APOPTOTIC_PROCESS_INVOLVED_IN_MORPHOGENESIS

Organism: Homo sapiens
Source: MSigDB 2026.2.Hs, GO biological process

apoptotic process involved in morphogenesis

Members (7):
- PML (PML nuclear body scaffold)
- TNFRSF1A (TNF receptor superfamily member 1A)
- NOTCH1 (notch receptor 1)
- TNFRSF1B (TNF receptor superfamily member 1B)
- TGFB2 (transforming growth factor beta 2)
- PPP2R1B (protein phosphatase 2 scaffold subunit Abeta)
- SCRIB (scribble planar cell polarity protein)

Exact source: GO:0060561
